Structure: medial funicular nucleus medulla oblongata
Species: Danio rerio
Database: Alliance of Genome Resources curated wild-type expression
Identifier: ZFA:0000389
Parent terms: is a hindbrain nucleus; part of medulla oblongata
Aspect: zebrafish anatomy

Genes expressed here (2):
- pcdh17 (protocadherin 17): (Adult, RNA in situ) PMID:25612302
- pcdh19 (protocadherin 19): (Adult, RNA in situ) PMID:25612302
